Organism: Homo sapiens
Source: Enrichr library PFOCR Pathways 2023
Set type: genes read from a pathway figure of a published paper
Resource: https://pfocr.wikipathways.org/

Genes (45):
NFE2L2, DERL1, CEBPA, HSP90AA1, HSPA5, CANX, XBP1, ATF4, YOD1, MAP3K5, TRAF2, SCAP, P4HB, CALR, RAD23B, EIF2AK3, AMFR, NPLOC4, HSPA14, ERO1B, MAN1B1, PRKCSH, BCL2, EDEM1, TRAM1,
ERLEC1, SEL1L, BCAP31, SVIP, UBXN1, MAP2K7, MAPK8, HSPA9, PLAA, UBE4B, TRAP1, SYVN1, ATF6, HSPH1, PDIA3, INSIG1, VCP, DDIT3, UGGT1, HSPA2

Gene list: PMC6580174 F9
Study: PMC6580174
